# lncHERG (long independently transcribed non-coding RNA 2604)

Organism: Homo sapiens
Source: LncTarD

Negatively regulated targets (1):
- MIR940 (microRNA 940): Glioblastoma, sponge, cell proliferation(+);cell migration(+);cell invasion(+); PMID 29296221
